cysteine-type endopeptidase activity
Arabidopsis thaliana, Gene Ontology annotations

Catalysis of the hydrolysis of internal, alpha-peptide bonds in a polypeptide chain by a mechanism in which the sulfhydryl group of a cysteine residue at the active center acts as a nucleophile.

Identifier: GO:0004197
Synonyms: thiol endopeptidase activity
Parent terms: is a endopeptidase activity; is a cysteine-type peptidase activity
Child terms with annotated genes: GPI-anchor transamidase activity (1); calcium-dependent cysteine-type endopeptidase activity (1); ubiquitin-like protein-specific endopeptidase activity (6)
Aspect: molecular function
Evidence codes: IBA biological aspect of ancestor; IDA direct assay; IEA electronic annotation; ISS sequence or structural similarity

Genes annotated directly (14):
- ALPHA-VPE (alpha-vacuolar processing enzyme): enables, IEA; ISS; IBA
- AT1G02300 (Cysteine proteinases superfamily protein): enables, IDA PMID:27058316; IEA; IBA
- AT1G02305 (Cysteine proteinases superfamily protein): enables, IDA PMID:27058316; IEA; IBA
- AT4G01610 (Cysteine proteinases superfamily protein): enables, IDA PMID:27058316; IEA; IBA
- BETA-VPE (beta vacuolar processing enzyme): enables, IEA; ISS; IBA
- CEP1 (Cysteine proteinases superfamily protein): enables, IDA PMID:25035401; IBA
- DEK1 (calpain-type cysteine protease family): enables, IDA PMID:18952779
- DELTA-VPE (delta vacuolar processing enzyme): enables, IDA PMID:15705955; IEA; ISS; IBA
- GAMMA-VPE (gamma vacuolar processing enzyme): enables, IDA PMID:16043487; IEA; ISS; IBA
- MC1 (metacaspase 1): enables, IDA PMID:15691845; IBA
- MC4 (metacaspase 4): enables, IDA PMID:21209078; IEA; IBA
- MC5 (metacaspase 5): enables, IDA PMID:15691845; IDA PMID:37759555; IEA; IBA
- MC8 (metacaspase 8): enables, IDA PMID:17998208; IBA; IEA
- RD19 (Papain family cysteine protease): enables, IBA; ISS PMID:8325504

Genes annotated directly: enables, IBA (26):
AT1G03720 AT2G21430 AT2G44140 AT3G19390 AT3G19400 AT3G43960 AT3G54940 AT3G59950 AT4G11310 AT4G11320 AT4G16190 AT4G23520 AT5G05050 AT5G17080 CEP2 CEP3 CP1 MC2 MC3 MC6 MC7 RD21A RD21B SAG12 XCP1
XCP2

Genes annotated directly: enables, IBA; IEA (6):
AT1G06260, AT1G29080, AT1G29110, AT2G27420, AT2G34080, AT3G49340

Genes annotated directly: enables, IEA (4):
AT1G29090, AT5G28550, UBP26, XBCP3

Genes annotated directly: enables, IEA; IBA (4):
ALP, AT3G45310, ESP, MC9

Further genes annotated to more specific terms (7):
- OTS2 (Cysteine proteinases superfamily protein)
- ULP1D (UB-like protease 1D)
- AT3G48480 (Cysteine proteinases superfamily protein)
- AT1G09730 (Cysteine proteinases superfamily protein)
- AT1G08750 (Peptidase C13 family)
- ESD4 (Cysteine proteinases superfamily protein)
- AT4G33620 (Cysteine proteinases superfamily protein)
